microRNA set: G1 Phase
Species: Homo sapiens
Database: miEAA, miRPathDB Reactome mature

microRNAs (81):
- hsa-miR-4295
- hsa-miR-34a-5p
- hsa-miR-20b-5p
- hsa-miR-3616-3p
- hsa-miR-29a-3p
- hsa-miR-206
- hsa-miR-125b-5p
- hsa-miR-34b-5p
- hsa-miR-302d-5p
- hsa-miR-24-3p
- hsa-miR-106a-5p
- hsa-miR-3666
- hsa-miR-497-5p
- hsa-miR-302b-5p
- hsa-miR-203a-3p
- hsa-miR-3138
- hsa-miR-378a-3p
- hsa-miR-95-3p
- hsa-miR-185-5p
- hsa-miR-584-5p
- hsa-miR-7849-3p
- hsa-miR-1-5p
- hsa-miR-548b-3p
- hsa-miR-34b-3p
- hsa-miR-20a-5p
- hsa-miR-106b-5p
- hsa-let-7a-5p
- hsa-miR-187-5p
- hsa-miR-758-5p
- hsa-miR-22-3p
- hsa-miR-125a-5p
- hsa-miR-454-3p
- hsa-miR-615-3p
- hsa-miR-365a-3p
- hsa-miR-590-5p
- hsa-miR-6805-5p
- hsa-miR-379-3p
- hsa-miR-15b-5p
- hsa-miR-653-5p
- hsa-miR-216b-5p
- hsa-miR-34c-5p
- hsa-miR-3152-3p
- hsa-let-7a-3p
- hsa-miR-218-5p
- hsa-miR-135a-5p
- hsa-miR-130a-3p
- hsa-miR-548v
- hsa-miR-152-3p
- hsa-miR-3134
- hsa-miR-6765-5p
- hsa-miR-449a
- hsa-miR-6732-5p
- hsa-miR-4643
- hsa-miR-519d-3p
- hsa-miR-154-5p
- hsa-miR-425-5p
- hsa-miR-130b-3p
- hsa-miR-17-5p
- hsa-miR-221-3p
- hsa-miR-6802-5p
- hsa-miR-301b-3p
- hsa-miR-494-3p
- hsa-miR-4724-5p
- hsa-miR-195-5p
- hsa-miR-1825
- hsa-miR-23b-3p
- hsa-miR-98-5p
- hsa-miR-541-5p
- hsa-miR-4718
- hsa-miR-222-3p
- hsa-miR-193a-3p
- hsa-let-7b-5p
- hsa-miR-651-3p
- hsa-miR-708-5p
- hsa-miR-203a-5p
- hsa-miR-145-5p
- hsa-miR-4999-5p
- hsa-miR-301a-3p
- hsa-miR-205-5p
- hsa-miR-503-5p
- hsa-miR-892b
